double-stranded DNA helicase activity (GO:0036121)
Homo sapiens, miEAA, GO Annotations indirect mature

microRNAs (10):
- hsa-miR-26b-5p
- hsa-miR-18a-3p
- hsa-miR-18a-5p
- hsa-miR-423-3p
- hsa-miR-877-3p
- hsa-miR-483-3p
- hsa-miR-93-5p
- hsa-let-7b-5p
- hsa-miR-4635
- hsa-miR-186-5p
